u2197
Homo sapiens, Harmonizome dataset HPA Cell Line Gene Expression Profiles

Set type: cell line
Association: gene-cell line associations by differential expression of gene across cell lines
Measurement: gene expression by RNA-seq

High expression (968):
PIP5K1C, CHMP2B, C3orf38, CGGBP1, MINDY2, MGRN1, RAB23, ZNF654, UBE3C, RPF2, ADAM10, REV3L, SLC60A2, CCNK, USP8, ARIH1, KCTD21, AMD1, SULT1B1, PITRM1, CHM, SNED1, DDIAS, ANKRD42, VASN,
TRPM7, PAM16, TSPYL2, CNTF, MCOLN1, ABI3BP, UBN1, THAP10, TUBE1, GTF2H1, KCTD9, ELN, LMBR1, TECPR2, CCN5, TPM4, TRAF3IP2, FAM20A, GLIS2, SETD3, TNXB, DNAH11, NCAPG2, BCLAF3, USP35,
WDR37, VPS50, SEC61G, ARMCX6, GGTLC3, ZFP91, GLYR1, GALNT12, YIPF6, FLCN, POLR2M, OSR1, PLIN3, CCDC90B, YY2, NAPEPLD, INTS4, TAB3, LRRC32, PTGIS, RINT1, EVI5L, TSG101, TMEM126A, JAK1,
NUDT16, SLC12A8, PRKACA, PCOLCE, HTRA3, IL33, FYN, C1R, GCK, SCML1, PLPP3, GPR3, ABCA10, TRIM4, ADGRF5, SERAC1, BBS4, ALG1, MPND, KLF4, BET1, CD276, KCNJ13, MOSPD2, GINM1,
SNX9, METRNL, HCCS, LIAT1, DRAP1, PSG1, DCN, THBS2, CAPRIN2, OLFML1, C1S, MOXD1, RRAS2, POSTN, NDUFA5, SPIRE1, PRPS2, TRIM35, SH3GL1, PSG4, SLC35C1, BMAL2, LPIN2, QSER1, TIPE3,
KIF7, LINC01119, ELOA, UBE2A, ATP6AP2, CTSL, NFIC, MTFR1L, VGLL3, RAB41, SLC38A7, GCNT1, AK1, TULP3, CATSPERT, CD248, FPGT, PLAC9, NMT2, ANKRD13C, DNAJC25, SNX30, DDA1, PTX3, CA5B,
CLEC3B, CD59, FAM167B, FBH1, FSTL3, GALNT15, EIF1AX, SMIM7, STRIP2, ATL3, FHIP2A, UVRAG, SERPINB2, STEAP4, SBSN, KXD1, KRT14, RER1, TRAK1, TEX29, SIRT6, TPRG1L, NAGPA, HSD17B12, COPS2,
SLC2A13, ARL14EP, NEK7, MESP2, GRK5, PRIM2, ACER3, DNAAF8, PAK1, WASL, ABLIM2, CDC42EP2, CSF1, LARP4B, MYO9A, BRI3, PTPN23, ACBD3, ESYT2, BICD2, BMAL1, DYNC2I1, GATAD1, SAMD4B, IFT22,
TBX15, PNPLA8, LIMK1, TCEAL9, ACKR3, PORCN, PELI3, NT5C1B, MIDN, TICRR, EEF2KMT, LY6K, KRABD4, TASOR2, TBC1D25, CERCAM, ADPGK, SENP8, HMOX2, CINP, TMEM167B, CPEB1, HIGD1A, DIP2C, GNB2,
GGT2P, SEC22C, IL1R1, EMSY, SKI, PATL1, TRIP10, EFL1, ZDHHC18, TCEAL1, SYAP1, F8, LAMTOR1, COMMD9, PCOLCE2, CEPT1, RPS6KA2, C3orf49, PACS1, RBM3, ATP2B4, ITGB1BP1, FGFR1OP2, AP3S2, ADAMTS6,
MARCHF3, PRXL2B, FAM229B, APOO, RAB3A, ARHGEF9, GLRX2, UBXN6, KRIT1, ARHGAP1, MYO16, FANCB, SIRT2, AKAP11, FBN1, PIGA, TMSB4X, SERPINB6, FGD5, TOR1B, DPP9, RAB7A, CARD10, ANPEP, LRRN4CL,
ADGRG2, KCNE4, ZNF20, ANO3, RTL8C, TGFBR3, SMURF1, PICALM, PIERCE1, RELA, TMEM43, CSGALNACT1, TMEM50A, SCAMP4, PDGFRA, CROT, PCDHB8, MPV17L2, PRRX1, RIN1, VEGFA, ANAPC13, MEGF6, NXF3, USO1,
CHIC2, PPIL4, IGFN1, AAMDC, TMEM126B, CXCL12, STAM2, KREMEN1, UGT2B7, CHRDL1, STX12, CREB5, EIF5A2, GNA11, C11orf42, DNM1L, GALK2, PLXDC2, UAP1, IGFBP1, SLC39A13, HERC4, FBLN7, APLN, NOM1,
OPHN1, CTNS, DHDDS, NFIX, MAFK, RCN3, LACC1, C3orf18, UGDH, KDELR2, WDR47, MBTPS2, CDC42BPB, CAPZB, EREG, COPB1, C11orf68, TMF1, CSGALNACT2, ANKIB1, PHKG1, RAB6A, ETFBKMT, CCN6, CRISPLD2,
TMEM65, SLC35E4, UEVLD, LOX, ANO10, LIN7C, PMM2, XYLT1, SYNC, GJC3, ENPP2, LMCD1, STK32B, RNASEH2A, TPRA1, SQOR, RABGGTB, NAAA, KRT16, TAF6, RRAGC, LPCAT4, TMEM38B, AVPI1, SCYL1,
ANTXR2, RAB3IL1, COL15A1, LRRC17, ADAMTS2, MAP1S, PITPNA, RAB21, CCN3, DGKI, TFAP4, FAM3C, CD55, AKIP1, SSBP4, MICOS10, MAMLD1, KDELR3, TFPI2, AFG2B, POLG, PPP3CC, MAGEC1, AGFG2, OTOA,
NOTCH2, PSD3, MAFB, RAD23A, GOLM2, DNAJC16, C1GALT1, NPHP4, MDFIC, ULBP2, HSD3B7, SYNJ2, GNPNAT1, SLC13A4, DENND2C, ARPC1A, PLEKHM2, MOSPD1, PIK3C2A, PCDHB13, PLSCR4, ANO8, LMNTD1, RTL9, GLYATL1,
MTCH2, ZC3H7A, VPS37A, KRT222, LAMA4, NMNAT2, PRG4, WDR20, LTBP1, COL1A1, COL16A1, IGFBP3, GNG12, MN1, DUSP3, MRGPRF, HIKESHI, HEG1, LMTK2, SMIM3, DNAJA3, STYX, DHRS7B, PDE4DIP, KCNK2,
ISLR, TGFBR1, FSTL5, TWSG1, MSL3, SASH1, XIAP, PPP2R5B, SNAPC2, PTRH1, SH3BGRL3, PAPSS2, IMPDH2, ZNF41, DNAJB4, FUCA2, SHISAL1, TOGARAM1, F3, GMPPA, NUDT8, C16orf89, DENND5A, GGTLC2, PTPDC1,
SH3TC1, EFEMP2, LGR4, TRABD2B, BMP8A, LINC02693, GARIN1A, FBLN2, SULF1, DNM2, MIR3654, COL1A2, NRBP2, BMERB1, ADAM33, PPP2R5C, SLC71A2, NPHP3, ULK4, ZBTB8A, XRCC3, SNTA1, DNAJC13, IL13RA1, ARF4,
CDK19, EFEMP1, TXLNA, CCBE1, SCP2, SLC36A1, CALU, ZMYND11, SLC66A1, SLC10A3, UBALD1, LRRFIP2, TCEAL8, ANKRD9, TMEM243, HAPSTR1, GPNMB, PARP6, AMIGO3, MEDAG, COLGALT1, TMEM9B, GNPDA2, PLAT, CAPN5,
PDP1, DCLRE1B, SERTAD2, FAP, RABGEF1, FEM1C, RAB9A, MAP2K2, THAP12, TRAPPC14, WDR25, TLN2, PHETA2, TCEAL4, HDLBP, ANGPTL4, HSPB6, NSMAF, SECTM1, SVIP, PCDHB17P, MRAP, CPZ, SPAG9, FAM86C1P,
STARD13, ETFRF1, COA8, MAST3, HIC1, COLEC12, UFM1, BCAP29, PLEKHG4, SERINC4, GANC, SELENON, ELFN1, C1orf174, PLBD2, DEPDC7, MINDY3, ANKRD29, SNN, B3GNT9, ZCCHC24, FN1, SAMD9L, WASF2, FAM86B1,
CACNA1C, SERPINE1, BAD, TSKU, APBA3, SLC35A3, MICOS10-NBL1, CUL4B, TSHZ2, ZNF44, KPNA6, TRPC1, APEX2, NPR1, TMEM200B, MAP3K6, CLIP1, BPNT2, FGD4, ANKS3, SLC12A6, ARMCX3, FAM133A, IL1R2, BUD31,
FAM120AOS, GABPB1, MED19, PRUNE2, SHISA2, ELOVL5, FDX2, ZNF823, ARHGAP17, RASSF8, GK5, PTPRG, MAN2B2, OAZ1, IDNK, ASF1B, XKR8, CDH11, C2orf69, DCDC2B, PDE4C, PEF1, STOML1, PLA2G15, PABIR2,
AHI1, ZRSR2, LARP6, NME2, RAP2C, RTL8B, SCG5, ANKFN1, MIGA1, EPB41L3, WASHC2C, RPS6KA3, AGTPBP1, TMEM47, HUS1, DLC1, PCDHB7, LHFPL2, EED, HABP4, TGFBI, ARL4C, COL3A1, THOP1, ZNF441,
SVIL, BORCS8-MEF2B, RSF1, EPS15L1, PDE7B, GTPBP10, EGFR, BORCS8, PCLO, PPP1R14B, QRICH2, CCT6A, ACOT9, EFHD2, IHO1, TICAM2, ZNF333, ADAM9, ING3, HSDL2, CDKL5, ERI1, SAMD9, SATL1, KLF3,
CTBS, IMPA2, SIX2, PABIR1, TM2D2, EML1, GNA14, MFF, MAGI2, VCAN, ALDH1A3, IL24, MANBA, FHAD1, TRIM3, FKTN, ZNF559-ZNF177, INHBA, IFI27, MARCHF2, CACTIN, CALML6, AP1M1, TRIQK, UQCC5,
NSMF, ATP6V1C1, POLR2J, ZNF474, NAPG, EXT1, C6orf120, TCTA, NID2, ANGPTL2, BTBD6, FLNB, SRGAP1, BDKRB1, KLC2, AGFG1, VAMP3, C9orf85, GPSM2, FLRT2, SLIT3, ARHGAP20, RSU1, ARSK, SPTY2D1,
CLCN5, GJC2, MASTL, ANK1, ATG12, PLA2G4A, TTPA, TRAF3, NBPF20, KLHL7, EXT2, ENG, HAS2, CETN2, SOCS5, ZNF732, ABCA6, TRMT61A, MMGT1, MESP1, MAP4, PLCB3, GTF2F1, HLA-F, TAF3,
STC2, IGF2R, LDHA, ADM, DEXI, JRKL, BRME1, AFAP1, ZFYVE21, PCDHGA10, SCARA5, NBPF14, LNPK, ATP11C, TUBB6, TICAM1, WNT5B, SH3GLB1, FIBIN, MSR1, NELFB, PLOD3, FAM3A, KIF18A, MIMS1,
EIF4G3, SGK1, CBR1, ZNF563, HAS3, HACL2, MYO1E, TOP3A, NDOR1, ENOX1, GID4, ST6GALNAC6, ULBP3, RAB29, SRPX, ACBD5, SLC30A7, SHE, TMEM127, DIPK1A, UGCG, ZNF433, POMZP3, CBARP, YJEFN3,
SLC25A24, FICD, TSC22D4, MPRIP, FZD1, CLCF1, ZBTB7A, NEK4, ASB6, ECT2L, SEPTIN14, VSTM4, SOAT1, NCKAP5, CCDC34, GLTP, SIN3B, PCDHGA4, CYBRD1, MRI1, SMS, ZNF277, WNT16, TCIRG1, LIMS2,
R3HDM2, DNAJC24, DPYD, IL13RA2, IGFBP4, CIZ1, SELENOF, SLC41A3, FOXF1, FTCD, ANXA2, GPR137B, EFCAB7, LTBP2, SBF2, FAM156A, PLD2, C11ORF48, RELT, CCN4, SLC25A36, TFE3, ABHD5, COL5A1, HPX,
P2RY4, MAD1L1, FAM114A1, HLA-C, FAM86B2, CPED1, LBX2, CACHD1, LUM, RPS6KA4, POC1A, SH2D5, OSMR, FBXO9, PSMC2, PDGFRB, AHNAK, SLC31A2, FBXL12, ICE1, CREBZF, GDAP2, TMEM263, CFL1, CEP15,
OSCP1, SLC4A4, SLC9A6, PRXL2C, RNASEK-C17orf49, FAM219A, ATP13A3, IPO8, TCP11L1, PFKP, DLD, FAM156B, SEC61A2, THBS1, CYP1B1, MTIF3, AHR, MYO9B, ACSL4, GNAI3, MAPK9, TTC9C, ANKRD30B, PDE6D, TECPR1,
WDR19, PID1, MFAP5, EPHA4, ATP6V0E2, ADCY4, RRP9, BBS5, PCDHB6, THSD4, LRRC15, PDZD11, KLHL21, DYNC1H1, NBPF1, COL6A2, KITLG, PGRMC1, CFAP157, GET3, USP14, DUSP7, FTSJ1, PIANP, SMPD1,
PMP22, EBF3, ADAMTSL1, TXNIP, FGD1, ADAM12, ITPRIP, PLAGL1, TMEM158, PTGES, FIGNL1, COL6A3, MARF1, ALKBH6, MXRA8, ATG4D, POLR2E, COL6A1, GFPT2, FGF13, NDUFC2, FBXO24, THY1, MOSPD3, BBOF1,
CCN2, SNX21, KCNJ12, CREB3L1, STX7, FAM47E-STBD1, FGF7, EMILIN2, RHOC, TMEM115, SZRD1, ZNF862, DPH3, RAB32, CKAP5, C1GALT1C1, GCLM, FOXF2

Low expression (1242):
PHACTR1, KLHL12, WDR11, SLC38A1, ST20, RGS14, ERICH1, H3C4, CLN8, DEF6, SPTB, ATP5MC3, WRAP53, MTAP, FGFR4, H2BC7, SSC4D, SNRPN, CATSPER2, GPSM3, DUSP2, ACOT13, NCK2, TRIB3, NDUFB4,
PFDN5, ST20-MTHFS, CNDP2, CA11, GTPBP8, MRPL23, TPGS2, ZNF776, SLC35F2, XRN2, FIZ1, ZNF587B, SAT2, DHCR7, RMP64, SINHCAF, DTX3L, SARAF, KHDC4, HDAC1, ZNF444, POGLUT1, LUC7L3, SPATA2L, PCNP,
MTMR1, RBFA, ZNF460, TXNL1, ATP5F1A, FDFT1, MOB2, FECH, CCDC61, HDHD2, JMY, FUBP1, RABIF, LRRC1, RPS2, ZMAT2, SREBF2, ARK2N, FDPS, RPL24, CHD7, ADIPOR1, GEMIN7, MMS19, DEDD2,
TFPT, CLASRP, EIF2D, KMT5C, BBC3, NIPSNAP2, ZNF596, ZBTB5, ATP9B, GPN1, ZNF581, SUPT7L, BET1L, UBA5, PPP2R1A, RFX3, MCPH1, TOMM70, NARS1, NHEJ1, SLC19A1, QTRT2, PSMD13, SRD5A3, CNPY3,
AUP1, MAZ, TRMT10C, ZNF586, TARBP2, ZBTB11, BPTF, ZNF713, ATXN10, SAMD10, SMAP1, USP3, NETO2, SRSF2, RBMX, PIH1D1, FAHD2B, GTF2E1, PARN, RAB3IP, GTF3C2, NOSIP, ZNF784, SRSF7, DEPDC1B,
TIA1, RGS19, EIF2B2, PSTK, SMARCB1, CARD8, APOE, NAA60, C19orf48P, CHID1, ZC3H7B, PARP9, PFKFB3, RCC2, DEAF1, HMGN1, ZNF574, HYOU1, CA13, CYTH2, ZNF552, ZNF24, NOL11, CNOT3, KPTN,
SOX12, RPL17, NELFCD, RPS5, PCBP2, XRCC1, HSPBP1, POLQ, PPP4R3B, FASTKD4, TMEM80, KIAA1958, LYN, NFATC1, NRARP, PCED1B, NPAS1, TOGARAM2, PTGES3L, RAB17, MCF2L2, MINAR1, AMOT, RNF138, MCM9,
MTMR3, ERAP1, FBXO46, EIF3L, COQ8B, EEF1A1, HNRNPH3, TALDO1, ELP2, CTDP1, SENP6, SEC11C, EIF3CL, RDH13, MRPL46, EIF3C, SCD, SNRPD2, RPLP2, PPP4R3A, BRWD1, UFSP2, UBL7, SFPQ, RBM4,
YTHDC1, PHRF1, SNRNP70, PIK3R3, SIRT3, OARD1, COX7A2, IQCB1, INO80D, ZCCHC10, C21orf91, TGIF2, NFYA, MTNAP1, MARCHF6, SLC15A2, SKIC8, TBCK, ANAPC5, ZNF473, PGS1, MIX23, TRIM28, MYCBP2, TSLIG2,
RPAIN, EWSR1, ZNF18, AKNA, FOXO1, REPIN1, NIT2, OPRL1, NAT14, C17orf75, PRKAR2B, POU2F2, NDUFS6, SPAG7, TP53, POLR3E, VPS11, BST2, PLXND1, RUVBL2, SPMIP4, RIMS3, TRAPPC8, PNPT1, KIF13B,
ZNF609, PNN, LRRC37A3, FRA10AC1, VARS2, TMA16, PHIP, AEN, ST20-AS1, GAMT, TSPAN12, ZC3H12D, TF, ARHGEF37, APOC1, TMED3, FUT1, PAFAH1B3, KRABD3, EGLN3, ADGRV1, KLHL26, A1BG, PALD1, OSBPL7,
TERT, VANGL2, TP73, CGREF1, ZNF256, L3MBTL1, HSDL2-AS1, TBL1X, NT5C, ACTMAP, CLK3, RFX5, MAP3K9, NFXL1, DENND1B, GK, CCDC106, PTRHD1, ZBTB39, ZNF813, RYR3, SGF29, PDE8B, LDB1, STOX1,
GAN, MED20, EIF3K, STRN4, FAM241A, RPL3, SEPSECS, TPP2, TRIM14, SRSF1, AKAP5, RTN2, GALNT7, GART, ZNF281, POLR2D, PIK3CD, GOLGA8A, FRAT2, RPRD1A, ZBTB42, DDX39B, TET3, RFWD3, KPNA1,
SESN1, ZUP1, CCDC88C, RND1, SMAD2, ZFP62, SLC25A23, PPP5C, PRMT1, TXNL4A, PIDD1, RHBDF2, ATG3, FSBP, HNRNPA0, F11R, NDUFS2, MAML3, CDKAL1, BRD9, ZNF235, CCDC134, PLXNC1, ANKRD10, PIGN,
VPS52, CENPBD1P, MYH10, RPS19, CHD1L, CCDC97, PRPF31, RIC8A, ZNF436-AS1, N4BP2, LSM14A, AGAP6, B4GALT6, PDE3B, SAE1, IREB2, COL18A1, CCT5, FAM89A, AGBL5, DCAF8, U2AF2, IRF2BP1, ZNF233, DDX23,
AARS2, PREB, ZNF579, TAF8, SYMPK, EIPR1, AHCY, C18ORF21, ARID2, STRC, CCNI2, PRPH, PEAK3, KCNJ11, NKPD1, CPLX1, FBXO2, H2AC7, TNFSF13B, TMEM238, MEGF11, RPL18, POU2F1, NDUFB9, THAP9,
HMG20A, PER1, DUSP4, AGPAT5, NUP62, RPS6KA1, ARF3, DYRK4, MARS1, ACP6, ATP5ME, SAP25, TRA2B, STMN3, EAF2, PIM2, LOH12CR2, G6PC3, METTL8, PPP4C, SPICE1, USF3, PIK3C3, TYW5, RPP30,
SRSF5, MDM4, ZNF766, GPLD1, SLC35A5, EIF3F, ZNF407, RPRD2, NEB, GCN1, ITGA2B, TMEM170A, ZNF236, RPL37, GUSB, RPL4, GTF3A, LLGL2, KMT2D, VRK3, NAXD, MRPL36, RPS7, DHX40, KLHL3,
THSD1, GRAMD1C, ATXN2L, KANSL1L, IP6K2, TAB1, MMAB, RAB11FIP4, INTS14, SRCAP, SET, TBC1D22B, FGF11, CCT4, KLHDC4, ATRAID, HNRNPH1, NOP53, VPS45, DPY30, PLEKHG5, VGF, RBM22, ZCCHC3, CMTR1,
PHF5A, PTAFR, FKBP3, CFAP97, SRP68, CDKN2AIP, FAM174B, ATAD1, IDH3B, RPS11, CATSPER3, P2RX4, CSPP1, SYCP3, RNF38, COL9A2, DMTN, TMTC4, BLMH, F12, ZCCHC2, GOLGA8B, ZC3H15, EIF5B, HSF2BP,
NDUFAF6, SPECC1, C6orf62, GRPEL2, BCKDHA, POLR1H, STAMBP, TP53INP1, PRPF40A, KIAA0040, ARG2, NDRG3, AEBP2, NRL, PPT1, LGALS9, ERP29, PAIP2, STOML2, ANXA9, RPL10A, FEM1B, DYM, CNOT8, H4C12,
SNW1, ICOSLG, HARS2, DAXX, HSPBAP1, SH3BP1, C2orf68, CORO2A, ACSBG1, ZBTB10, GABRR2, ABCG1, MCTP2, KCNH3, CORIN, LHX6, FBXL16, LCN12, OBSCN-AS1, MYOM2, PKD1L1, ZNF467, OGDHL, CHADL, ZNF597,
ATP13A4, BIK, PP2D1, FBXO25, USP43, SPIB, STON1, C1QTNF3, RAB11FIP1, KANSL1, HMGCR, CHD2, PARP12, MIF, IST1, CPSF6, PCBP1, CCDC167, CHD8, EDC3, COPZ1, TYW1, TBC1D7, SYNGR3, ATAT1,
CIAPIN1, CPSF2, PPHLN1, PIK3IP1, ARMC7, PPP2R2C, SLC27A5, TMPO, GLUL, ZNF200, ARAP2, TIMMDC1, PTOV1, KCNE2, TFG, ZNF671, ATF6, INTS6L, RPL13A, ZNF76, ZC3H8, SLC1A5, TRIM9, MRPS30, PFKFB4,
ZNF543, MEGF8, CDC42SE2, BRPF3, DHRS12, FASTKD5, PARD6B, FKBP5, DIP2B, RPS9, ACER2, TMC6, FAAP100, MATN1, TMEM165, ZNF549, RBM14, UNG, C4orf36, NPIPB15, HAUS1, U2AF1, CBX8, SDHAF4, E2F4,
MBD1, ZNF526, ILF2, POLI, ZBTB45, RFX7, DCAF7, ZBED4, TLK1, DCAF12, ATP5MG, ZDHHC23, REV1, GKAP1, MTO1, MRPS7, SNRPD3, MYO18A, TMEM268, SRRD, NSMCE3, CCT3, ZNF764, NPIPB8, RANBP2,
DCPS, BMF, CNOT1, DIS3L, SPTLC2, SHMT2, MPZL3, ANP32A, WDR4, SENP7, NPM1, NACA, FBXW4, LUC7L, ASCC1, NPIPB4, DNMT3A, GARNL3, DHX34, DDX17, SMDT1, PRKD2, ACVR2B, GATD1, ATF5,
ARMC5, GPBP1, CASP6, MYLIP, DZIP3, RPS15A, IVNS1ABP, KIF21B, SRSF3, MRFAP1L1, CHN2, C22orf39, GSK3B, GPATCH1, NAA50, CCDC174, AREL1, ZBTB2, RTN4R, KCNIP2, SLC4A1AP, NBEA, SIDT1, VMO1, FUOM,
RPGRIP1, LRRC3, LINC02901, LCN2, C3orf70, RNF32-DT, TTLL13, ANGPTL6, SGK2, CAMSAP3, LRRC61, CDKN1C, HCST, CA2, PNCK, CRACDL, KLHL32, CD40, C2orf72, CLMN, ENSA, SUPT4H1, ARL6IP1, GALNT6, COA5,
NOLC1, POLR2A, TET1, CLK2, BAG6, ATP6V1A, PSMD4, FKRP, TCERG1, CCDC102B, TGIF2-RAB5IF, PAPLN, ADNP2, SS18, TARS2, DDX56, METTL5, ZNF296, MSI2, PPFIA3, MED6, PLCG2, TSGA10, HNRNPA1L2, COIL,
UNK, RABGGTA, SART3, SRSF6, ZSCAN30, ARHGAP26, FAM162A, H2AZ1, FXR1, RPS17, KLF5, CD2BP2, TDRD3, PGGT1B, UNC13D, SQLE, PHF14, TRAPPC11, UQCRFS1, CCDC57, UIMC1, ISOC1, UBB, PRKAB1, TM2D3,
PIAS1, PRAG1, RPL28, B3GAT2, AGA, MED24, UFC1, FAM151B, SAYSD1, ATP5PF, SLC6A6, RABL3, INAFM1, ADM5, MRPL45, ZNF710, SMYD3, MRPL9, TRAPPC6A, AAAS, SETD5, MAEA, ZNF497, GATD3, GSK3A,
TRIM46, FAM53C, CDK13, TIGD2, COX17, APOBEC3F, HSP90AB1, AP1G1, IMP3, CYBA, ACYP2, COA1, DDX41, PXMP2, ORMDL3, LMNB1, GOLGB1, CAMKK2, MARCKSL1, SMAGP, CCT7, SEL1L3, SETD1A, CCT8, TTC1,
HAUS4, RPL41, TAF11, PDCD6, IL2RB, ALDH5A1, SLC24A1, C15orf40, PTGR3, CCDC102A, ZNF672, ALDOC, DHRS1, NUP210, PDP2, RPEL1, FKBP11, PIGL, CDCA7, ARHGEF7, DDIT4, SNAI1, ANAPC1, BEND3, TCF20,
SMARCD1, BAK1, TNFRSF25, ZNF417, SETD4, CRKL, TENT5C, NCOA5, GTF3C3, BRD2, SMPD2, ADCY10, MYO15A, PLCL1, OSCAR, HGFAC, SLC8A2, SYTL5, PARP15, GRIK1, SHBG, GPAT2, PPIAL4D, RPL3L, LILRB3,
HES4, MYL11, CD96, INHBC, RNF152, P2RY2, CHRD, FAM186A, ZNF860, PACSIN1, PFDN1, UBLCP1, LEPROTL1, TTYH2, LNX2, PRR4, NDUFA3, GOT2, ST6GAL1, TRIM5, ISYNA1, UQCRC2, GIPR, ATXN7L3, PSMC5,
HSD17B8, TDG, CALM3, COX6B1, GOLPH3L, SPATA13, KRTCAP2, SPATA6L, ADM2, UBE2E1, ZNF587, ANGEL1, PRR12, PSMB10, STOX2, ZNF8, NFE2L3, RACK1, TDP2, RNF44, BDH1, AP1S1, TPD52, MRPL40, RPS23,
NANOS1, DCTD, ERH, ANKMY1, PSME3IP1, PRUNE1, HEATR3, IRF3, AGAP4, CEP97, CLPX, MESD, MBTD1, USP34, CTSH, EIF2AK1, HACD3, CDK11B, SPC25, DCP2, UQCR10, RPS14, MTOR, UQCC4, PMPCA,
COQ5, ERG28, NDRG2, TTC5, OSBPL9, COG2, ZNF814, SRBD1, GCSAM, SOCS2, KCTD2, ZNF7, UQCC6, MED25, SCAF11, CNOT6, YTHDF2, DGAT2, SH3BP2, VLDLR, TFEB, SNRPA1, MSMO1, RUFY1, FBXO34,
MTHFS, PPP6R1, SERPINI1, RBM26, ZNF92, U2AF1L4, NSUN3, KNOP1, HAGHL, PTK7, NXPE3, GRWD1, APEX1, HNRNPC, MCL1, SKIC2, FBXO15, PATZ1, BTF3, H3C2, CNOT11, CLDN23, HMGCS1, TRIM41, EIF4B,
COL9A3, SEMA3G, SNRPA, TTK, BCS1L, ELAC1, PAG1, USP10, GSE1, PAK6, GTF2I, C2orf15, TNIP1, CDC16, RMC1, H4C11, SUPT16H, ALG10B, CUTC, RPS6KA5, KIAA1549, SFXN1, TEX14, CFAP68, HDAC5,
SPATS2, HNRNPA2B1, ARHGAP27, CDCA8, CAND1, HSFX2, ITGAL, SHANK1, WNT10A, ADGRL3, NTN3, MAT1A, LINC01590, SNCG, TMEM204, HPD, MAP3K15, C22orf15, WDR72, ABCD2, SUSD4, ZBED10P, LRG1, KSR2, CACNA1D,
ARK2C, IPCEF1, FAM241B, SYCP2L, ERVMER34-1, CAPN14, TRIM67, ADGRB1, PIWIL4, DISP3, LARGE2, VSIG2, SELL, HEYL, RTL10, DMC1, MATR3, SFSWAP, KAT8, PGBD1, PRH2, CHD9, VPS36, PRXL2A, TSPAN13,
HNRNPUL1, ZNF496, TIAL1, CCDC120, ARMH3, TLK2, RBM38, C17orf100, DDTL, SNUPN, LIPT2, ZNF268, COMMD1, AAMP, SIRAL2, SPPL3, WDR89, EPS8L1, NHERF2, CPPED1, ADAR, DCAF17, STXBP5L, RGL2, ANAPC7,
WDR75, ZKSCAN2, HNRNPDL, MARS2, FAM193B, ALYREF, KANSL2, SLC2A1, TMEM143, CCNG1, DGKD, RNF32, PRP4K, SRSF9, CCER2, H2AZ2, TARS1, FSCN2, BIRC6, CCDC138, NEIL2, CCNT2, ATF6B, WDR5B, MCCC1,
FBXO38, MBD2, AKAP13, POLD1, PHB2, TIMM21, EXOSC5, MAPKAPK5, METTL21A, NPIPB3, IK, PLA2G6, ZMYM4, NOS1AP, MRPS11, RAB20, RNF125, CEP95, CSPG5, LRBA, SCAF1, ANP32E, PPM1H, TOLLIP, AP2A2,
ZFAND6, TANK, IDH2, WWOX, SLC16A4, KARS1, KBTBD7, POLDIP3, SKP2, TNFSF13, ZNF207, POLR3C, TPPP, CCDC78, SLC35E2A, COX6A1, SNX10, SP110, TRAFD1, RCAN3, TMEM219, CIP2A, TOR1AIP2, C14orf93, CUL3,
ZSCAN31, NINL, BACH2, TCHP, RPS27A, PIGG, WDR7, TMC8, ERF, DHFR2, ENY2, GFM2, PRKAG2, AFAP1L2, MBD6, PRR14L, PPM1N, SPRN, TRIP4, PLCB1, LRRC56, METTL17, RECQL5, FANCD2, CNPY2,
INAVA, CD247, LYPD5, RGS9, KCNN3, NEDD8-MDP1, CYSLTR1, GP6, EXTL1, MYO3B, CSF2RA, FNDC8, LRRC4B, HCAR1, HUNK, PITX2, SLC44A5, LRRC66, CFAP92, PLIN5, ANKRD22, SACK1A, COLEC11, RBM11, LILRA6,
P2RY1, GDA, PRSS16, PRKCQ, IL7, TLR2, CPAMD8, TACR1, DRC5, SYT17, PROC, C3AR1, USP9Y, CAAP1, MZT2A, ZNF17, ATXN7L3B
